Organism: Homo sapiens
Source: Harmonizome dataset HMDB Metabolites of Enzymes
Set type: metabolite
Association: protein-metabolite associations by manual literature curation
Measurement: association by literature curation

Genes (34):
- APOA1 (apolipoprotein A1)
- APOA4 (apolipoprotein A4)
- APOA5 (apolipoprotein A5)
- APOB (apolipoprotein B)
- APOC3 (apolipoprotein C3)
- APOE (apolipoprotein E)
- CD36 (CD36 molecule (CD36 blood group))
- CEL (carboxyl ester lipase)
- CES1 (carboxylesterase 1)
- CETP (cholesteryl ester transfer protein)
- CPT1A (carnitine palmitoyltransferase 1A)
- CPT1B (carnitine palmitoyltransferase 1B)
- CPT2 (carnitine palmitoyltransferase 2)
- DGAT1 (diacylglycerol O-acyltransferase 1)
- DGAT2 (diacylglycerol O-acyltransferase 2)
- LIPA (lipase A, lysosomal acid type)
- LIPC (lipase C, hepatic type)
- LIPE (lipase E, hormone sensitive type)
- LIPF (lipase F, gastric type)
- LIPG (lipase G, endothelial type)
- LPL (lipoprotein lipase)
- MGLL (monoglyceride lipase)
- MOGAT1 (monoacylglycerol O-acyltransferase 1)
- MOGAT2 (monoacylglycerol O-acyltransferase 2)
- MOGAT3 (monoacylglycerol O-acyltransferase 3)
- MTTP (microsomal triglyceride transfer protein)
- P4HB (prolyl 4-hydroxylase subunit beta)
- PLB1 (phospholipase B1)
- PNLIP (pancreatic lipase)
- PNLIPRP1 (pancreatic lipase related protein 1)
- PNLIPRP2 (pancreatic lipase related protein 2 (gene/pseudogene))
- PNPLA3 (patatin like domain 3, 1-acylglycerol-3-phosphate O-acyltransferase)
- PNPLA4 (patatin like domain 4, phospholipase and triacylglycerol lipase)
- SLC27A1 (solute carrier family 27 member 1)

Gene set: TG(18:1(11Z)/20:1(11Z)/20:5(5Z,8Z,11Z,14Z,17Z))
Link: http://www.hmdb.ca/metabolites/HMDB49320
